Transcription factor: ZBTB17 (zinc finger and BTB domain containing 17)
Species: Homo sapiens
Database: ChEA3 tissue library, skin
Content: genes co-expressed with the factor in samples of this tissue

Co-expressed genes (300):
BCL7B, MAP3K10, LZTR1, TSSC4, MBD3, RBM42, URM1, HGS, METTL26, MAP2K2, PAXX, COPE, YIF1A, POLR2E, PPP1R16A, SLC52A2, ZNF787, C11orf68, BOP1, ZBTB45, AKT1S1, MVB12A, MPG, CSNK1G2, HSF1,
CDC37, SIRT6, SHKBP1, ATG4B, STRN4, ZNF511, SHARPIN, RAB1B, TNFRSF12A, FZR1, GPAA1, ADRM1, FBXW5, ZNF205, ABHD16B, STK11, MYDGF, TBL3, MLST8, CENPB, WASHC1, SCAND1, SLX9, RELA, AKT1,
PPP4C, CD2BP2, MZT2B, ZNF653, MAPK11, IGHMBP2, CHMP1A, SCYL1, RCC1L, FKBP8, DAPK3, PPP1R14B, DDA1, PAF1, NAPA, CHMP4B, MAEA, TMEM222, ZNF628, SGTA, ADAT3, UBTD1, CCDC124, ATAD3A, DOHH,
EVI5L, PGLS, PEX10, PIN1, CFL1, UBE2J2, CEP131, EIF3G, WASH7P, CORO1B, ABCB8, ABHD8, RPS6KA4, GTPBP6, ARL6IP4, GNB2, PLEKHM2, HOMER3, ARHGDIA, C1orf122, FAM174C, TAF6L, ZNHIT2, GNA11, ZNF777,
LMF2, KCTD17, GUK1, DRAP1, ZNF282, RANBP3, TBC1D10B, PPP1R12C, UBXN6, RELL2, TSC22D4, SPATA20, ECSIT, PITPNM1, PPP2R1A, MIB2, INTS11, GPS1, SLC66A2, FO538757.1, TP53I13, EGLN2, STARD3, RALY, B4GALT2,
OAZ1, TRIR, INO80E, BAX, STX5, NDUFV1, MPDU1, FASTK, ARFRP1, MAF1, NR1H2, BET1L, NRSN2, PSKH1, ERF, NCLN, TESK1, STUB1, MEPCE, PTGES2, RAB5IF, DGKZ, ENDOG, WDR18, MCRIP1,
DYNC2I2, MLF2, FBXL6, SAC3D1, MIIP, PFKL, TAF10, TMEM259, GIPC1, DUS3L, RNF126, TRMT61A, TPRA1, SLC2A4RG, PTPA, PRPF31, CTDSP1, NUBP2, RAB35, TAX1BP3, TSPO, UBALD1, GPSM1, REXO4, GPR137,
MAFK, DNPEP, PPP1R9B, RIC8A, AP2S1, MTFP1, ESRRA, MED25, WASH3P, SSBP4, MRPS34, ARFGAP1, RAB5C, UBE2M, TRIP6, TEDC1, WDR4, FAM89B, TRIM3, SORBS3, THOP1, KLF16, ZFTRAF1, ANAPC2, AGPAT2,
TMUB1, SLC25A39, EEF1D, PPP6R1, OGFR, ABHD12, NFKBIL1, REXO1, COPRS, CDC42EP1, CDK16, SENP3, PLEKHF1, NSMF, RABL6, INPP5K, STX10, UBL4A, HSPBP1, BTBD2, TRABD, CD151, TBCB, FPGS, AC005943.2,
CDK9, IKBKG, MRPL4, YKT6, C8orf82, KLC2, CCDC106, TRAF7, PFN1, MAP7D1, KLHL17, TSR3, TLE5, BAD, FBRS, SELENOO, PIGQ, U2AF2, SLC39A7, RPS19BP1, XAB2, EIF4EBP1, DUS1L, NELFB, WIZ,
RPUSD1, CACTIN, USF2, CDC34, PCBP4, SHISA5, STOML2, SDF4, PIK3R2, MBOAT7, CTDNEP1, ARMC5, AP5Z1, LRRC45, MGAT4B, PRELID1, PPP1R37, IRF2BP1, SDHAF1, RELT, MRPL28, CHLSN, CCM2, RABAC1, SCAF1,
ATG4D, SZRD1, ZNF598, G6PD, PEX39, ARAF, TMEM184B, SUPT5H, AP2A1, TUBGCP2, FLYWCH1, CIC, SPNS1, GFER, TMEM250, ATXN7L3, MAST2, TBC1D9B, KLHL22, RAD23A, MED16, WRNIP1, RNPEP, SLC75A1, SLC38A10
